# Enterohepatic circulation of bile acids

Organism: Homo sapiens
Source: Harmonizome dataset WikiPathways Pathways 2024
Set type: pathway
Association: protein-pathway associations from curated pathways
Measurement: association by literature curation

Genes (12):
- ABCB1 (ATP binding cassette subfamily B member 1)
- ABCB11 (ATP binding cassette subfamily B member 11)
- ABCC2 (ATP binding cassette subfamily C member 2)
- ABCC3 (ATP binding cassette subfamily C member 3)
- ABCC4 (ATP binding cassette subfamily C member 4 (PEL blood group))
- FABP6 (fatty acid binding protein 6)
- SLC10A1 (solute carrier family 10 member 1)
- SLC10A2 (solute carrier family 10 member 2)
- SLC51A (solute carrier family 51 member A)
- SLC51B (SLC51 subunit beta)
- SLCO1B1 (solute carrier organic anion transporter family member 1B1)
- SLCO1B3 (solute carrier organic anion transporter family member 1B3)

Link: https://www.wikipathways.org/pathways/WP5396.html
